URYVR
Caenorhabditis elegans, WormBase anatomy annotations

Neuron, presynaptic in ring, ending in head

Identifier: WBbt:0004906
Parent terms: is a URY; is a head neuron; part of anterior ganglion (post)

Genes expressed here (16):
- glr-5 (GLutamate Receptor family (AMPA)): WBPaper00004567
- glr-4 (GLutamate Receptor family (AMPA)): WBPaper00004567; WBPaper00060815
- lin-41 (Protein lin-41): WBPaper00061922
- pdfr-1 (Calcitonin receptor-like protein 1): WBPaper00041718
- eat-4 (Major facilitator superfamily (MFS) profile domain-containing protein;putative vesicular glutamate transporter eat-4): WBPaper00044482; WBPaper00060815
- lgc-53 (Neur_chan_memb domain-containing protein): WBPaper00050525
- unc-86 (Transcription factor unc-86): WBPaper00001357; WBPaper00060123; WBPaper00060815
- glr-1 (Glutamate receptor 1): WBPaper00004567; WBPaper00002308; WBPaper00002309; 1 more
- unc-47 (Vesicular GABA transporter): uncertain, WBPaper00050266
- ser-1 (G-protein coupled receptors family 1 profile domain-containing protein): WBPaper00029300
- vab-3 (Paired box protein 6 homolog): WBPaper00044482
- unc-103 (Cyclic nucleotide-binding domain-containing protein;Potassium voltage-gated channel unc-103): WBPaper00027020
- tax-2 (Cyclic nucleotide-binding domain-containing protein): uncertain, WBPaper00060815
- exc-7 (RRM domain-containing protein): WBPaper00058767
- tol-1 (TIR domain-containing protein): WBPaper00004692; WBPaper00048436; WBPaper00060815
- dkf-2 (Serine/threonine-protein kinase dkf-2): WBPaper00035080

Genes expressed here: WBPaper00060123 (20):
ceh-30, ceh-63, ceh-21, pros-1, ceh-39, ceh-44, ceh-32, ceh-89, lim-7, ceh-38, ceh-48, ceh-74, ceh-58, nsy-7, zfh-2, ceh-82, ceh-18, ceh-88, ceh-41, ceh-100

Genes expressed here: WBPaper00060815 (7):
acr-5 srh-15 pdf-1 dop-3 acc-2 flp-8 ocr-2
